Organism: Mus musculus
Source: Alliance of Genome Resources disease annotations
Evidence codes: IEA electronic annotation; TAS traceable author statement

Associated genes (1):
- Slc7a7 (solute carrier family 7 (cationic amino acid transporter, y+ system), member 7): implicated, TAS (Slc7a7<em1Lbu>) PMID:32504080 | implicated via orthology, IEA based on SLC7A7 (Hsa), slc7a7 (Dre)

Disease: lysinuric protein intolerance
An amino acid metabolic disorder characterized by the body's inability to effectively break down lysine, arginine and ornithine and by renal hyperdiaminoaciduria, especially lysinuria, and by impaired formation of urea with hyperammonemia after protein ingestion. It has material basis in homozygous or compound heterozygous mutation in the amino acid transporter gene SLC7A7 on chromosome 14q11.
Identifier: DOID:0060439
Synonyms: dibasic amino aciduria II; Hyperdibasic Aminoaciduria; LPI; LPI - Lysinuric Protein Intolerance; SLC7A7-related condition
Parent terms: is a amino acid metabolic disorder
